Organism: Drosophila melanogaster
Source: FlyBase phenotype annotations (phenotypic class, or the anatomical structure affected)

Genes whose perturbation gives this phenotype (12):
- chico (chico): chico<1> (adult stage, somatic clone) PMID:32175842
- SREBP (Sterol regulatory element binding protein): SREBP<189> (adult stage, somatic clone) PMID:32175842
- mTor (mechanistic Target of rapamycin): mTor<k17004> (adult stage, somatic clone) PMID:32175842; mTor<ΔP> (adult stage, somatic clone) PMID:32175842
- Tsc1 (Tsc1): Tsc1<1A2> (adult stage, somatic clone) PMID:32175842; Tsc1<Q87X> (adult stage, somatic clone) PMID:32175842
- PlexA (Plexin A): PlexA<22> (P-stage) PMID:38738602
- Pi3K92E (Phosphatidylinositol 3-kinase 92E): Pi3K92E<A> (adult stage, somatic clone) PMID:32175842
- Rheb (Ras homolog enriched in brain): Rheb<3M2> (adult stage, somatic clone) PMID:32175842
- babo (baboon): babo<9> (somatic clone) PMID:24462039
- Pten (Phosphatase and tensin homolog): Pten<117> (adult stage, somatic clone) PMID:32175842
- sev (sevenless): sev<4> PMID:24462039; sev<4> (adult stage, somatic clone) PMID:32175842
- raptor (raptor): raptor<del> (adult stage, somatic clone) PMID:32175842
- InR (Insulin-like receptor): InR<273> (adult stage, somatic clone) PMID:32175842; InR<353> (adult stage, somatic clone) PMID:32175842

Phenotype: distal medullary amacrine neuron Dm8a
Subtype of Dm8 that receives input mainly from yellow, rather than pale, R7 photoreceptor cells and sends output mainly to Tm5a, rather than Tm5b, neurons (Nern et al., 2025). It expresses the surface protein DIP-gamma (Carrillo et al., 2015; Courgeon and Desplan, 2019).
Identifier: FBbt:00053638
Synonyms: Dm8a; yDm8
Parent terms: is a distal medullary amacrine neuron Dm8
